Organism: Homo sapiens
Source: miEAA, GO Annotations indirect mature

microRNAs (1):
hsa-miR-26b-5p

microRNA set: epidermal growth factor receptor ligand maturation (GO:0038004)
